microRNA set: KRTAP4-7
Species: Homo sapiens
Database: miEAA, miRTarBase mature

microRNAs (1):
- hsa-miR-7-5p
